circulatory system process
Homo sapiens, Gene Ontology annotations

An organ system process carried out by any of the organs or tissues of the circulatory system. The circulatory system is an organ system that moves extracellular fluids to and from tissue within a multicellular organism.

Identifier: GO:0003013
Parent terms: is a system process
Child terms with annotated genes: heart process (93); vascular process in circulatory system (256); blood circulation (373); vasomotion (1)
Aspect: biological process
Further genes annotated only to more specific terms: 464
Evidence codes: IEA electronic annotation

Genes annotated directly (1):
- SVEP1 (sushi, von Willebrand factor type A, EGF and pentraxin domain containing 1): involved in, IEA
